phospholipid catabolic process
Rattus norvegicus, Gene Ontology annotations

The chemical reactions and pathways resulting in the breakdown of phospholipids, any lipid containing phosphoric acid as a mono- or diester.

Identifier: GO:0009395
Synonyms: phospholipid breakdown; phospholipid catabolism; phospholipid degradation
Parent terms: is a phospholipid metabolic process; is a lipid catabolic process; is a organophosphate catabolic process
Child terms with annotated genes: sphingomyelin catabolic process (8); farnesyl diphosphate catabolic process (1); glycerophospholipid catabolic process (31); geranylgeranyl diphosphate catabolic process (1); ceramide phosphoethanolamine catabolic process (1)
Aspect: biological process
Evidence codes: IBA biological aspect of ancestor; IDA direct assay; IEA electronic annotation; IMP mutant phenotype; ISO sequence orthology; ISS sequence or structural similarity

Genes annotated directly (6):
- Pnliprp2 (pancreatic lipase related protein 2): involved in, ISS; IBA; ISO
- Pla2g2c (phospholipase A2, group IIC): involved in, IDA PMID:8083202
- Abhd12 (abhydrolase domain containing 12, lysophospholipase): involved in, ISS; ISO
- Pld2 (phospholipase D2): involved in, IMP PMID:16459925; IBA
- Pld1 (phospholipase D1): involved in, IMP PMID:16459925; IBA
- Angptl3 (angiopoietin-like 3): involved in, IBA; IEA; ISO

Genes annotated directly: involved in, IEA (8):
- Plcg1 (phospholipase C, gamma 1)
- Plcg2 (phospholipase C, gamma 2)
- Pla2g4d (phospholipase A2 group IVD)
- Pla2g4c (phospholipase A2 group IVC)
- Pla2g4b (phospholipase A2 group IVB)
- Pla2g4f (phospholipase A2, group IVF)
- Pla2g4e (phospholipase A2, group IVE)
- Pla2g4a (phospholipase A2 group 4A)

Genes annotated directly: involved in, ISO (4):
- Abhd6 (abhydrolase domain containing 6, acylglycerol lipase)
- Apoa2 (apolipoprotein A2)
- Enpp2 (ectonucleotide pyrophosphatase/phosphodiesterase 2)
- Plpp1 (phospholipid phosphatase 1)

Further genes annotated to more specific terms (31):
Plcb3, Gdpd1, Smpdl3b, Smpd1, Inpp5f, Gpcpd1, Lipc, Pemt, Smpd2, Smpd3, Abhd12b, Etnppl, Abhd16b, Pnpla8, Pla2g15, Smpd4, Gdpd3, Psap, Pla2g10, Prdx6, Pla2g7, Asah1, Plb1, Synj1, Plpp6,
Abhd16a, Pnpla7, Pla2g5, Plcb1, Smpd5, Pla2g6
